Bacillus sp. 170: curated Gene Ontology annotations
Source: UniProt-GOA
Evidence codes: ISS sequence or structural similarity

antibiotic catabolic process (biological process, GO:0017001)
- P10425 (Metallo-beta-lactamase type 2): involved in, ISS

beta-lactamase activity (molecular function, GO:0008800)
- P10425: enables, ISS

zinc ion binding (molecular function, GO:0008270)
- P10425: enables, ISS
